Organism: Homo sapiens
Source: Enrichr library Rare Diseases GeneRIF Gene Lists
Set type: genes associated with a disease
Resource: https://www.ncbi.nlm.nih.gov/gene/about-generif

Genes (15):
IL1B, IL6, PTPN22, TNF, RET, HLA-DRB1, ARMS2, TCF7L2, IL36RN, CAPN10, CFH, HLA-DQA1, AGT, CYP3A5, GNB3

Set: Geographic tongue
